# autophagy: increased (hydrogen peroxide)

Organism: Candida albicans SC5314
Source: Candida Genome Database phenotype annotations

Genes whose perturbation gives this phenotype (1):
- PEX1 (AAA family ATPase peroxin 1): null, homozygous diploid, classical genetics PMID:27473887

Parent terms: is a autophagy: increased
